Organism: Rattus norvegicus
Source: Rat Genome Database disease ontology annotations
Evidence codes: ISO sequence orthology

Genes annotated directly (2):
- Slc26a3 (solute carrier family 26 member 3): ISO from ClinVar PMID:25741868
- Afg3l2 (AFG3 like matrix AAA peptidase subunit 2): ISO from ClinVar PMID:20725928

Further genes annotated to more specific terms (1):
- Gstm1 (glutathione S-transferase mu 1)

Disease: parotitis
A parotid disease characterized by the inflammation of one or both parotid glands.
Identifier: DOID:10301
Synonyms: parotiditides; parotiditis; parotitides
Parent terms: is a parotid disease; is a sialadenitis
Child terms with annotated genes: Sjögren-Mikulicz Syndrome (1)
